Disease: Mirizzi Syndrome
Species: Homo sapiens
Database: DisGeNET, all sources
UMLS: C0267878
Class: Disease or Syndrome

Score below 0.1, mostly text-mined (6):
- AZU1 (azurocidin 1)
- HDLBP (high density lipoprotein binding protein)
- SLBP (stem-loop histone mRNA binding protein)
- STAM2 (signal transducing adaptor molecule 2)
- HEBP1 (heme binding protein 1)
- BTBD8 (BTB domain containing 8)
